# CHMP1A

Organism: Homo sapiens
Source: miEAA, NPInter mature

microRNAs (4):
hsa-miR-140-3p, hsa-miR-616-3p, hsa-miR-765, hsa-miR-1265
